Organism: Mus musculus
Source: Mouse Genome Informatics, Mammalian Phenotype annotations of single-gene genotypes

Genes whose perturbation gives this phenotype (20):
- Acvrl1 (activin A receptor, type II-like 1): Acvrl1<tm1Enl>/Acvrl1<tm1Enl> PMID:10716993
- Bcas3 (BCAS3 microtubule associated cell migration factor): Bcas3<tm1.1Msin>/Bcas3<tm1.1Msin> PMID:29618843
- Cdh5 (cadherin 5): Cdh5<tm1Hub>/Cdh5<tm1Hub> PMID:10207135; Cdh5<tm1.1Pec>/Cdh5<tm1.1Pec> PMID:10428027; Cdh5<tm1Pec>/Cdh5<tm1Pec> PMID:10428027; 1 more
- Efnb2 (ephrin B2): Efnb2<tm1And>/Efnb2<tm1And> PMID:11880349; Efnb2<tm1Kln>/Efnb2<tm1Kln> PMID:11163240; Efnb2<tm3.1Kln>/Efnb2<tm3.1Kln> PMID:11163240
- Eng (endoglin): Eng<tm1Dyl>/Eng<tm1Dyl> PMID:10348742
- Fkbpl (FK506 binding protein-like): Fkbpl<tm1(KOMP)Wtsi>/Fkbpl<+> PMID:25767277
- Flna (filamin, alpha): Flna<tm1.2Caw>/Y PMID:17172441
- Foxo1 (forkhead box O1): Foxo1<tm1Whb>/Foxo1<tm1Whb> PMID:14978268
- Hif1a (hypoxia inducible factor 1, alpha subunit): Hif1a<tm1Jhu>/Hif1a<tm1Jhu> PMID:9436976
- Mapk7 (mitogen-activated protein kinase 7): Mapk7<tm1Wnt>/Mapk7<tm1Wnt> PMID:12221099
- Mib1 (MIB E3 ubiquitin protein ligase 1): Mib1<tm1Kong>/Mib1<tm1Kong> PMID:16000382
- Myl7 (myosin, light polypeptide 7, regulatory): Myl7<tm1(cre)Krc>/Myl7<tm1(cre)Krc> PMID:14573518
- Piezo1 (piezo-type mechanosensitive ion channel component 1): Piezo1<Gt(RST343)Byg>/Piezo1<Gt(RST343)Byg> PMID:24958852
- Pik3ca (phosphatidylinositol-4,5-bisphosphate 3-kinase catalytic subunit alpha): Pik3ca<tm1Bvan>/Pik3ca<tm1Bvan> PMID:18449193
- Plxnd1 (plexin D1): Plxnd1<tm1Joe>/Plxnd1<tm1Joe> PMID:15239958; Plxnd1<tm1Ddg>/Plxnd1<tm1Ddg> PMID:15550623
- Ptprb (protein tyrosine phosphatase receptor type B): Ptprb<tm1Dgen>/Ptprb<tm1Dgen> PMID:16514057
- Ptprj (protein tyrosine phosphatase receptor type J): Ptprj<tm1Taka>/Ptprj<tm1Taka> PMID:12588999
- Sema3e (sema domain, immunoglobulin domain (Ig), short basic domain, secreted, (semaphorin) 3E): Sema3e<tm1Ddg>/Sema3e<tm1Ddg> PMID:15550623
- Wasf2 (WASP family, member 2): Wasf2<tm1Tta>/Wasf2<tm1Tta> PMID:12879075
- Zfp36l1 (zinc finger protein 36, C3H type-like 1): Zfp36l1<tm1Seb>/Zfp36l1<tm1Seb> PMID:17013884

Further genes annotated to more specific terms (9):
- Ovol2 (ovo like zinc finger 2)
- Tbx6 (T-box 6)
- Pofut1 (protein O-fucosyltransferase 1)
- Apela (apelin receptor early endogenous ligand)
- Nkx2-5 (NK2 homeobox 5)
- Adam10 (a disintegrin and metallopeptidase domain 10)
- Rasa1 (RAS p21 protein activator 1)
- Krit1 (KRIT1, ankyrin repeat containing)
- Poglut1 (protein O-glucosyltransferase 1)

Phenotype: abnormal intersomitic vessel morphology
any structural anomaly of the primary blood vessel sprouts that originate from the dorsal aorta and posterior cardinal vein and align dorsoventrally at the myotomal boundaries between somites
Identifier: MP:0012253
Synonyms: abnormal intersegmental vessel morphology; abnormal intersomitic blood vessel morphology; abnormal intersomitic vasculature; abnormal segmental vessel morphology
Parent terms: is a abnormal blood vessel morphology
Child terms with annotated genes: abnormal intersomitic artery morphology (5); absent intersomitic vessels (6)
